# forebrain development

Organism: Xenopus laevis
Source: Gene Ontology annotations
Aspect: biological process
Evidence codes: IEA electronic annotation; IMP mutant phenotype; ISS sequence or structural similarity

The process whose specific outcome is the progression of the forebrain over time, from its formation to the mature structure. The forebrain is the anterior of the three primary divisions of the developing chordate brain or the corresponding part of the adult brain (in vertebrates, includes especially the cerebral hemispheres, the thalamus, and the hypothalamus and especially in higher vertebrates is the main control center for sensory and associative information processing, visceral functions, and voluntary motor functions).

Genes annotated directly (6):
- polr3e.L (polymerase (RNA) III (DNA directed) polypeptide E (80kD) L homeolog): acts upstream of or within, IMP PMID:33819264
- foxd1.L (forkhead box D1 L homeolog): acts upstream of or within, IMP PMID:10096060
- hesx1.L (HESX homeobox 1 L homeolog): acts upstream of or within, IMP PMID:17511981; IEA
- vax2.L (ventral anterior homeobox 2 L homeolog): acts upstream of or within, ISS
- hesx1.S (HESX homeobox 1 S homeolog): acts upstream of or within, IEA
- foxa4.L (forkhead box A4 L homeolog): acts upstream of or within, IMP PMID:15128667

Further genes annotated to more specific terms (17):
agtpbp1.L, edil3.L, foxb1.S, foxp2.L, lhx1.L, mettl14.L, ndnf.L, plxna3.L, plxna4.L, plxna4.S, sall1.L, sall1.S, sall3.L, sall3.S, sall4.L, sall4.S, wnt1.L

Identifier: GO:0030900
Synonyms: prosencephalon development
Parent terms: is a animal gross anatomical part developmental process; part of brain development
Child terms with annotated genes: diencephalon development (2); telencephalon development (12); limbic system development (2); forebrain regionalization (3); forebrain generation of neurons (2); forebrain cell migration (1)
